Gene list: synaptic vesicle priming (GO:0016082)
Species: Drosophila melanogaster
Database: FlyEnrichr library GO Biological Process GeneRIF Predicted zscore
Set type: genes predicted for the term from their co-expression with genes already linked to it

Genes (135):
- Gfrl (Glial cell line-derived neurotrophic family receptor-like)
- Plc21C (Phospholipase C at 21C)
- cmpy (crimpy)
- bchs (blue cheese)
- Cadps (Calcium-dependent secretion activator)
- rdgB (retinal degeneration B)
- fred (friend of echinoid)
- pan (pangolin)
- Nlg3 (Neuroligin 3)
- Cds (CDP-diacylglycerol synthase)
- Kap3 (Kinesin associated protein 3)
- Ace (Acetylcholine esterase)
- csw (corkscrew)
- Oamb (Octopamine receptor in mushroom bodies)
- beat-Ia (beaten path Ia)
- Fife (fife)
- 5-HT1A (5-hydroxytryptamine (serotonin) receptor 1A)
- Nep3 (Neprilysin 3)
- ninaB (neither inactivation nor afterpotential B)
- mGluR (metabotropic Glutamate Receptor)
- TkR99D (Tachykinin-like receptor at 99D)
- na (narrow abdomen)
- ninaC (neither inactivation nor afterpotential C)
- nSyb (neuronal Synaptobrevin)
- Pvf3 (PDGF- and VEGF-related factor 3)
- tutl (turtle)
- ps (pasilla)
- Galphaq (G protein alpha subunit q)
- Pur-alpha (Purine-rich binding protein-alpha)
- brp (bruchpilot)
- eIF4EHP (eukaryotic translation initiation factor 4E homologous protein)
- CaMKII (Calcium/calmodulin-dependent protein kinase II)
- Pde6 (Phosphodiesterase 6)
- Syn (Synapsin)
- tow (target of wingless)
- Ggamma1 (G protein gamma subunit 1)
- AstC-R1 (Allatostatin C receptor 1)
- Aplip1 (APPL-interacting protein 1)
- qvr (quiver)
- rut (rutabaga)
- Khc-73 (Kinesin heavy chain 73)
- tau (tau)
- Synj (Synaptojanin)
- ths (thisbe)
- miple1 (midkine and pleiotrophin 1)
- Shal (Shaker cognate l)
- Csas (CMP-sialic acid synthase)
- unc-13 (unc-13)
- Tace (tace)
- Pdp1 (PAR-domain protein 1)
- unc79 (uncoordinated 79)
- Pka-C1 (Protein kinase, cAMP-dependent, catalytic subunit 1)
- Dap160 (Dynamin associated protein 160)
- Rbfox1 (RNA-binding Fox protein 1)
- Dop1R2 (Dopamine 1-like receptor 2)
- jeb (jelly belly)
- sky (skywalker)
- Rop (Ras opposite)
- shi (shibire)
- Hs3st-B (Heparan sulfate 3-O sulfotransferase-B)
- Hs3st-A (Heparan sulfate 3-O sulfotransferase-A)
- cpx (complexin)
- alphaSnap (alpha Soluble NSF attachment protein)
- inaE (inactivation no afterpotential E)
- wit (wishful thinking)
- Appl (beta amyloid protein precursor-like)
- Lrp4 (LDL receptor related protein 4)
- Alk (Anaplastic lymphoma kinase)
- sdt (stardust)
- Rab3 (Rab3)
- cpo (couch potato)
- 2mit (2mit)
- Snap25 (Synaptosomal-associated protein 25kDa)
- Sh (Shaker)
- Lar (Leukocyte-antigen-related-like)
- Nrx-1 (Neurexin 1)
- 5-HT2B (5-hydroxytryptamine (serotonin) receptor 2B)
- RabX4 (RabX4)
- Octalpha2R (alpha2-adrenergic-like octopamine receptor)
- rg (rugose)
- Ddc (Dopa decarboxylase)
- Ten-a (Tenascin accessory)
- lap (like-AP180)
- Sema1a (Semaphorin 1a)
- Syt4 (Synaptotagmin 4)
- repo (reversed polarity)
- Galphao (G protein alpha subunit o)
- eys (eyes shut)
- Nep4 (Neprilysin 4)
- slgA (sluggish A)
- Mob2 (Mob2)
- Rbp (RIM-binding protein)
- Sik2 (Salt-inducible kinase 2)
- mei-P26 (meiotic P26)
- nwk (nervous wreck)
- bdl (borderless)
- Klp68D (Kinesin-like protein at 68D)
- side (sidestep)
- Tob (Transducer of ERBB2)
- EndoA (Endophilin A)
- hiw (highwire)
- CASK (CASK)
- sNPF (short neuropeptide F precursor)
- Lis-1 (Lissencephaly-1)
- chn (charlatan)
- comt (comatose)
- Tusp (tusp)
- fwe (flower)
- Atpalpha (Na pump alpha subunit)
- unc80 (uncoordinated 80)
- stmA (stambha A)
- Syt1 (Synaptotagmin 1)
- anchor (anchor)
- Gad1 (Glutamic acid decarboxylase 1)
- Klp64D (Kinesin-like protein at 64D)
- dlg1 (discs large 1)
- Mhcl (Myosin heavy chain-like)
- pHCl-1 (pH-sensitive chloride channel 1)
- norpA (no receptor potential A)
- Actbeta (Activin-beta)
- Nlg2 (Neuroligin 2)
- Rh7 (Rhodopsin 7)
- Lrrk (Leucine-rich repeat kinase)
- Vha100-1 (Vacuolar H[+] ATPase 100kD subunit 1)
- Cow (Carrier of Wingless)
- Dscam2 (Down syndrome cell adhesion molecule 2)
- DopEcR (Dopamine/Ecdysteroid receptor)
- Nf1 (Neurofibromin 1)
- unc-104 (uncoordinated-104)
- Schip1 (Schwannomin interacting protein 1)
- List (Lithium-inducible SLC6 transporter)
- sgg (shaggy)
- Ae2 (Anion exchanger 2)
- futsch (futsch)
- robo3 (roundabout 3)
